Organism: Macaca mulatta
Source: Gene Ontology annotations
Aspect: cellular component
Evidence codes: IBA biological aspect of ancestor; IEA electronic annotation

Genes annotated directly: located in, IEA (25):
- ARL13B (ADP ribosylation factor like GTPase 13B)
- BBS2 (Bardet-Biedl syndrome 2)
- BBS4 (Bardet-Biedl syndrome 4)
- BBS9 (Bardet-Biedl syndrome 9)
- CEP131 (centrosomal protein 131)
- CETN3 (centrin 3)
- CFAP36 (cilia and flagella associated protein 36)
- DYNC2LI1 (dynein cytoplasmic 2 light intermediate chain 1)
- EHD1 (EH domain containing 1)
- EHD3 (EH domain containing 3)
- GRIN2B (glutamate ionotropic receptor NMDA type subunit 2B)
- IFT122 (intraflagellar transport 122)
- IFT54 (intraflagellar transport 54)
- INTU (inturned planar cell polarity protein)
- MACIR (macrophage immunometabolism regulator)
- MKS1
- PCM1 (pericentriolar material 1)
- ROPN1L (rhophilin associated tail protein 1 like)
- RPGRIP1L (RPGRIP1 like)
- SEPTIN2 (septin 2)
- SPATA7 (spermatogenesis associated 7)
- TCTN1 (tectonic family member 1)
- TCTN2 (tectonic family member 2)
- TMEM107 (transmembrane protein 107)
- UNC119B (unc-119 lipid binding chaperone B)

Genes annotated directly: is active in, IBA | located in, IEA (11):
- CC2D2A (coiled-coil and C2 domain containing 2A)
- CCSAP (centriole, cilia and spindle associated protein)
- CEP290 (centrosomal protein 290)
- CPLANE1 (ciliogenesis and planar polarity effector complex subunit 1)
- CPLANE2 (ciliogenesis and planar polarity effector complex subunit 2)
- NPHP4 (nephrocystin 4)
- TMEM17 (transmembrane protein 17)
- TMEM216 (transmembrane protein 216)
- TMEM237 (transmembrane protein 237)
- TMEM67 (transmembrane protein 67)
- TTBK2 (tau tubulin kinase 2)

Genes annotated directly: is active in, IBA (6):
- CIBAR1 (CBY1 interacting BAR domain containing 1)
- TMEM231 (transmembrane protein 231)
- TMEM80 (transmembrane protein 80)
- NPHP1 (nephrocystin 1)
- CIBAR2 (CBY1 interacting BAR domain containing 2)
- KIFAP3 (kinesin associated protein 3)

Further genes annotated to more specific terms (29):
USH2A B9D1 CFAP410 FAM161A LOC696443 LOC701476 SPTBN5 IFT52 B9D2 TTC8 RP1 MYO7A RPGRIP1 MAK TOPORS IFT57 WDR19 LCA5 WHRN TSGA10IP A0A1D5QA68 IFT20 IFT140 IQCB1 USH1G
KCTD10 PCDHB13 GNAT1 TBCC

GO term: ciliary transition zone
A region of the cilium between the basal body and proximal segment that is characterized by Y-shaped assemblages that connect axonemal microtubules to the ciliary membrane. The ciliary transition zone appears to function as a gate that controls ciliary membrane composition and separates the cytosol from the ciliary plasm.
Identifier: GO:0035869
Synonyms: cilial transition zone; cilium transition zone
Parent terms: is a cellular anatomical structure; part of cilium
Child terms with annotated genes: photoreceptor connecting cilium (33); MKS complex (11)
